Organism: Caenorhabditis elegans
Source: WormEnrichr library GO Molecular Function AutoRIF Predicted zscore
Set type: genes predicted for the term from their co-expression with genes already linked to it

Genes (200):
ama-1, ani-1, apc-17, arid-1, aspm-1, athp-1, atl-1, atm-1, attf-3, B0511.12, bath-19, bltp-2, btf-1, C14B1.7, C32D5.10, C50F2.2, cand-1, ced-3, chc-1, chs-1, cip-2A, citk-2, clk-2, cmtr-1, cnk-1,
cul-3, cye-1, D1044.6, depd-5, dgk-4, dhc-1, dna-2, dock-11, dog-1, duo-1, ecps-1, ect-2, eel-1, egl-45, emb-5, F25G6.9, F33E11.3, F41H10.3, F45F2.10, F54B3.1, F54E12.2, gex-3, gla-3, gld-4, glp-1,
gsox-1, H05L14.2, hcp-1, hcp-4, hecd-1, hex-3, him-1, hrde-1, hrpu-1, hum-2, icp-1, imb-3, inpp-4B, ints-1, ints-2, isw-1, K05C4.4, K11H3.4, K11H3.8, K12D12.5, klp-19, larp-1, let-711, let-765, lex-1,
lin-13, lin-36, lrg-1, luc-7L3, M03C11.3, M04F3.5, M106.2, M116.5, magu-1, mask-1, mcd-1, mcm-2, mel-28, met-2, mip-2, mrck-1, mre-11, mrp-4, mrp-7, msh-6, mtm-10, mut-7, nefr-1, nhl-2, nmy-2,
nos-3, npp-10, npp-12, npp-14, npp-15, npp-21, npp-3, npp-6, npp-7, npp-8, npp-9, par-3, par-4, parp-1, pgl-3, picd-1, pid-5, pis-1, pod-1, pold-1, pole-1, ppm-1.D, pqn-20, pqn-59, pqn-87,
prg-1, prp-8, psme-4, R06F6.8, R119.1, rbm-26, rga-3, rga-4, rme-2, rod-1, rpn-2, rrf-3, rsa-2, sas-1, scc-1, scc-2, scc-3, sep-1, set-9, sftb-1, sin-3, slmp-1, smc-3, smc-4, smc-6,
smgl-2, snf-6, snrp-200, spd-1, ssl-1, sumv-1, T19B4.5, T23H2.3, T24B8.7, taf-6.2, tat-3, tbcd-1, tim-1, tlk-1, top-2, top-3B, trr-1, tsct-2, uba-2, ubr-5, ubxn-3, unc-40, usp-48, vbh-1, W04A8.6,
wago-1, wnk-1, wrn-1, wve-1, xpd-1, Y35H6.3, Y37H2A.18, Y41D4B.4, Y48G1BL.5, Y48G1C.8, Y50D7A.8, Y53F4B.9, Y54G11A.1, Y56A3A.16, Y57A10A.31, Y59A8B.21, Y65A5A.2, Y77E11A.7, Y79H2A.3, Y82E9BR.2, zfr-1, ZK688.5, ztf-20, zyg-8, zyg-9

Set: RNA cap binding (GO:0000339)
